Organism: Mus musculus
Source: miEAA, miRWalk Pathways mature

microRNAs (3):
mmu-miR-425-5p mmu-miR-24-3p mmu-miR-124-3p

microRNA set: P05911 Angiotensin II stimulated signaling through G proteins and beta arrestin
